hypogonadotropic hypogonadism
Homo sapiens, GenCC gene-disease validity submissions

Identifier: MONDO:0018555

Genes (24):
- CCDC141 (coiled-coil domain containing 141): limited (autosomal dominant, Ambry Genetics)
- CHD7 (chromodomain helicase DNA binding protein 7): supportive (autosomal dominant, Orphanet) PMID:18834967
- DUSP6 (dual specificity phosphatase 6): supportive (autosomal dominant, Orphanet) PMID:23643382
- EMX2 (empty spiracles homeobox 2): supportive (autosomal dominant, Orphanet) PMID:41765865
- FGF17 (fibroblast growth factor 17): supportive (autosomal dominant, Orphanet) PMID:23643382
- FGF8 (fibroblast growth factor 8): supportive (autosomal dominant, Orphanet) PMID:18596921 PMID:20463092
- FGFR1 (fibroblast growth factor receptor 1): supportive (autosomal dominant, Orphanet) PMID:17235395
- GNRH1 (gonadotropin releasing hormone 1): limited (autosomal dominant, Ambry Genetics); supportive (autosomal dominant, Orphanet) PMID:20389089 PMID:20887715
- GNRHR (gonadotropin releasing hormone receptor): supportive (autosomal dominant, Orphanet) PMID:22918878
- HS6ST1 (heparan sulfate 6-O-sulfotransferase 1): supportive (autosomal dominant, Orphanet) PMID:21700882
- KISS1 (KiSS-1 metastasis suppressor): supportive (autosomal dominant, Orphanet) PMID:22335740
- KISS1R (KISS1 receptor): supportive (autosomal dominant, Orphanet) PMID:21193544
- KLB (klotho beta): strong (autosomal dominant, PanelApp Australia) PMID:28754744
- NHLH2 (nescient helix-loop-helix 2): supportive (autosomal dominant, Orphanet) PMID:35066646
- NSMF (NMDA receptor synaptonuclear signaling and neuronal migration factor): supportive (autosomal dominant, Orphanet)
- PLXNA3 (plexin A3): strong (x-linked, PanelApp Australia) PMID:33495532
- PROK2 (prokineticin 2): supportive (autosomal dominant, Orphanet) PMID:17959774 PMID:18682503
- PROKR2 (prokineticin receptor 2): supportive (autosomal dominant, Orphanet) PMID:18682503
- SEMA3F (semaphorin 3F): strong (autosomal dominant, PanelApp Australia) PMID:33495532
- SOX11 (SRY-box transcription factor 11): supportive (autosomal dominant, Orphanet) PMID:39290158
- SPRY4 (sprouty RTK signaling antagonist 4): supportive (autosomal dominant, Orphanet) PMID:23643382
- TAC3 (tachykinin precursor 3): supportive (autosomal dominant, Orphanet) PMID:19079066
- TACR3 (tachykinin receptor 3): supportive (autosomal dominant, Orphanet) PMID:19079066
- WDR11 (WD repeat domain 11): supportive (autosomal dominant, Orphanet) PMID:20887964
